Organism: Rattus norvegicus
Source: Gene Ontology annotations
Aspect: molecular function
Evidence codes: IBA biological aspect of ancestor; IEA electronic annotation; ISO sequence orthology

Genes annotated directly (1):
- Alg8 (ALG8, alpha-1,3-glucosyltransferase): enables, IBA; IEA; ISO

GO term: dolichyl pyrophosphate Glc1Man9GlcNAc2 alpha-1,3-glucosyltransferase activity
Catalysis of the addition of the second glucose residue to the lipid-linked oligosaccharide precursor for N-linked glycosylation; the transfer of glucose from dolichyl phosphate glucose (Dol-P-Glc) on to the lipid-linked oligosaccharide Glc(1)Man(9)GlcNAc(2)-PP-Dol.
Identifier: GO:0042283
Synonyms: dolichyl-P-Glc:Glc1Man9GlcNAc2-PP-dolichyl glucosyltransferase activity
Parent terms: is a dolichyl-phosphate-glucose-glycolipid alpha-glucosyltransferase activity
